Relations of Homo sapiens SLC24A3 in MSigDB transcription factor motif sets, through Pathway Commons

SLC24A3 has its expression controlled by MYOD1; POU2F1; POU3F2; REPIN1; TAL1; TCF3; ZEB1.